MP:0000848 abnormal pons morphology
Mus musculus, Enrichr library MGI Mammalian Phenotype 2017

Set type: genes associated with a phenotype

Genes (17):
- Kif2a (kinesin family member 2A)
- Npc1 (NPC intracellular cholesterol transporter 1)
- Pikfyve (phosphoinositide kinase, FYVE type zinc finger containing)
- Hoxb2 (homeobox B2)
- Luzp1 (leucine zipper protein 1)
- Tor1a (torsin family 1, member A (torsin A))
- Usp14 (ubiquitin specific peptidase 14)
- Dcc (DCC netrin 1 receptor)
- Nefl (neurofilament, light polypeptide)
- Cacna2d2 (calcium channel, voltage-dependent, alpha 2/delta subunit 2)
- Hgs (HGF-regulated tyrosine kinase substrate)
- Gbx2 (gastrulation brain homeobox 2)
- Naglu (alpha-N-acetylglucosaminidase (Sanfilippo disease IIIB))
- Vac14 (Vac14 homolog (S. cerevisiae))
- Nfib (nuclear factor I/B)
- Galc (galactosylceramidase)
- Ntn1 (netrin 1)
